E4f1 (E4F transcription factor 1)
Mus musculus, ChIP-Atlas target genes

Method: ChIP-seq peaks within 1 kb of the transcription start site, averaged over public experiments; at most 1,000 genes are listed

Genes ranked by mean peak score (124):
- Oasl1 (2'-5' oligoadenylate synthetase-like 1)
- Asmt (acetylserotonin O-methyltransferase)
- Ciao3 (cytosolic iron-sulfur assembly component 3)
- Crls1 (cardiolipin synthase 1)
- Taf5 (TATA-box binding protein associated factor 5)
- Rps29 (ribosomal protein S29)
- Ndufs5 (NADH:ubiquinone oxidoreductase core subunit S5)
- Dnajc19 (DnaJ heat shock protein family (Hsp40) member C19)
- Ncoa5 (nuclear receptor coactivator 5)
- Dmac1 (distal membrane arm assembly complex 1)
- Ctnnbl1 (catenin, beta like 1)
- Hax1 (HCLS1 associated X-1)
- Dlat (dihydrolipoamide S-acetyltransferase)
- Faap100 (Fanconi anemia core complex associated protein 100)
- Nsun5 (NOL1/NOP2/Sun domain family, member 5)
- Cherp (calcium homeostasis endoplasmic reticulum protein)
- Neurl4 (neuralized E3 ubiquitin protein ligase 4)
- 2810408A11Rik (RIKEN cDNA 2810408A11 gene)
- Tube1 (tubulin, epsilon 1)
- Fam229b (family with sequence similarity 229, member B)
- Tsen2 (tRNA splicing endonuclease subunit 2)
- Utp25 (UTP25 small subunit processome component)
- Dph5 (diphthamide biosynthesis 5)
- Cnot11 (CCR4-NOT transcription complex, subunit 11)
- Slc25a19 (solute carrier family 25 (mitochondrial thiamine pyrophosphate carrier), member 19)
- Tomm7 (translocase of outer mitochondrial membrane 7)
- Psmb6 (proteasome (prosome, macropain) subunit, beta type 6)
- Vmn2r4 (vomeronasal 2, receptor 4)
- Tgds (TDP-glucose 4,6-dehydratase)
- Dld (dihydrolipoamide dehydrogenase)
- Cdk8 (cyclin dependent kinase 8)
- Zmat2 (zinc finger, matrin type 2)
- Phaf1 (phagosome assembly factor 1)
- Ccdc174 (coiled-coil domain containing 174)
- Mrpl15 (mitochondrial ribosomal protein L15)
- Fktn (fukutin)
- Eed (embryonic ectoderm development)
- Fcf1 (FCF1 rRNA processing protein)
- Arel1 (apoptosis resistant E3 ubiquitin protein ligase 1)
- Pkn2 (protein kinase N2)
- Mrfap1 (Morf4 family associated protein 1)
- Zeb1 (zinc finger E-box binding homeobox 1)
- Proca1 (protein interacting with cyclin A1)
- Eif3d (eukaryotic translation initiation factor 3, subunit D)
- Pdss2 (prenyl (solanesyl) diphosphate synthase, subunit 2)
- Dram2 (DNA-damage regulated autophagy modulator 2)
- Cept1 (choline/ethanolaminephosphotransferase 1)
- Coa8 (cytochrome c oxidase assembly factor 8)
- Bag5 (BCL2-associated athanogene 5)
- Nudt9 (nudix hydrolase 9)
- Phkb (phosphorylase kinase beta)
- Itfg1 (integrin alpha FG-GAP repeat containing 1)
- Crebzf (CREB/ATF bZIP transcription factor)
- Znhit6 (zinc finger, HIT type 6)
- Dnajc9 (DnaJ heat shock protein family (Hsp40) member C9)
- Zzef1 (zinc finger, ZZ-type with EF hand domain 1)
- Cyb5d2 (cytochrome b5 domain containing 2)
- Clec16a (C-type lectin domain family 16, member A)
- Golga7 (golgin A7)
- Srfbp1 (serum response factor binding protein 1)
- Chek1 (checkpoint kinase 1)
- Cwf19l2 (CWF19 like cell cycle control factor 2)
- Lsm4 (LSM4 homolog, U6 small nuclear RNA and mRNA degradation associated)
- Leo1 (Leo1, Paf1/RNA polymerase II complex component)
- Kifbp (kinesin family binding protein)
- Ralgapa1 (Ral GTPase activating protein, alpha subunit 1)
- Ddi2 (DNA-damage inducible protein 2)
- Wdr7 (WD repeat domain 7)
- Eef1g (eukaryotic translation elongation factor 1 gamma)
- Csnk1g2 (casein kinase 1, gamma 2)
- Naa30 (N(alpha)-acetyltransferase 30, NatC catalytic subunit)
- Pigk (phosphatidylinositol glycan anchor biosynthesis, class K)
- Rnf111 (ring finger protein 111)
- Ipo8 (importin 8)
- Czib (CXXC motif containing zinc binding protein)
- Ggcx (gamma-glutamyl carboxylase)
- Taz
- Dnase1l1 (deoxyribonuclease 1-like 1)
- Klhdc9 (kelch domain containing 9)
- Eif4b (eukaryotic translation initiation factor 4B)
- Tti2 (TELO2 interacting protein 2)
- Ppp5c (protein phosphatase 5, catalytic subunit)
- Senp8 (SUMO peptidase family member, NEDD8 specific)
- Myo9a (myosin IXa)
- Slc31a1 (solute carrier family 31, member 1)
- Fkbp15 (FK506 binding protein 15)
- E4f1 (E4F transcription factor 1)
- Pithd1 (PITH (C-terminal proteasome-interacting domain of thioredoxin-like) domain containing 1)
- Tmtc3 (transmembrane and tetratricopeptide repeat containing 3)
- Cep290 (centrosomal protein 290)
- Faf1 (Fas-associated factor 1)
- Tbc1d23 (TBC1 domain family, member 23)
- Gm27021 (predicted gene, 27021)
- Emc8 (ER membrane protein complex subunit 8)
- Cox4i1 (cytochrome c oxidase subunit 4I1)
- Fbxw2 (F-box and WD-40 domain protein 2)
- Pbrm1 (polybromo 1)
- Etfrf1 (electron transfer flavoprotein regulatory factor 1)
- Dnai7 (dynein axonemal intermediate chain 7)
- Sspn (sarcospan)
- Pdpr (pyruvate dehydrogenase phosphatase regulatory subunit)
- Ubr1 (ubiquitin protein ligase E3 component n-recognin 1)
- Mcts2 (malignant T cell amplified sequence 2)
- Or51b4 (olfactory receptor family 51 subfamily B member 4)
- Npm2 (nucleophosmin/nucleoplasmin 2)
- Rps16 (ribosomal protein S16)
- Cacul1 (CDK2 associated, cullin domain 1)
- Cycs (cytochrome c, somatic)
- Naaa (N-acylethanolamine acid amidase)
- Commd1 (COMM domain containing 1)
- Dpy30 (dpy-30, histone methyltransferase complex regulatory subunit)
- Timm23 (translocase of inner mitochondrial membrane 23)
- Prkar1b (protein kinase, cAMP dependent regulatory, type I beta)
- Parg (poly (ADP-ribose) glycohydrolase)
- Dnaaf5 (dynein, axonemal assembly factor 5)
- Trappc5 (trafficking protein particle complex 5)
- Mpc1 (mitochondrial pyruvate carrier 1)
- Zc3h15 (zinc finger CCCH-type containing 15)
- 2510039O18Rik (RIKEN cDNA 2510039O18 gene)
- Asb7 (ankyrin repeat and SOCS box-containing 7)
- Utp14a (UTP14A small subunit processome component)
- Rbm33 (RNA binding motif protein 33)
- Mks1 (MKS transition zone complex subunit 1)
- Lrrcc1 (leucine rich repeat and coiled-coil domain containing 1)
